# Ogden syndrome

Organism: Saccharomyces cerevisiae S288C
Source: Alliance of Genome Resources disease annotations
Evidence codes: IEA electronic annotation; ISS sequence or structural similarity

A syndrome characterized by postnatal growth failure, severely delayed psychomotor development, variable dysmorphic features, and hypotonia and has material basis in X-linked recessive or X-linked dominant mutation in the NAA10 gene on chromosome Xq28.

Associated genes (1):
- ARD1 (peptide alpha-N-acetyltransferase complex A subunit ARD1): implicated, ISS based on NAA10 (Hsa) PMID:24408909; ISS based on NAA10 (Hsa) PMID:27668839 | implicated via orthology, IEA based on NAA10 (Hsa)

Identifier: DOID:0050781
Synonyms: N-alpha-acetyltransferase; NATD; N-terminal acetyltransferase deficiency; OGDNS; X-linked malformation and infantile lethality syndrome
Parent terms: is a X-linked monogenic disease; is a syndrome; is a carbohydrate metabolic disorder; is a N Acetyltransferase Deficiency; is a Growth Disorders; is a Multiple Abnormalities; is a Developmental Disabilities; is a Psychomotor Disorders
